# negative regulation of endothelial cell proliferation

Organism: Bos taurus
Source: Gene Ontology annotations
Aspect: biological process
Evidence codes: IBA biological aspect of ancestor; IEA electronic annotation; ISS sequence or structural similarity

Any process that stops, prevents, or reduces the rate or extent of endothelial cell proliferation.

Genes annotated directly (5):
- CAV1 (caveolin 1): involved in, IBA
- CAV2 (caveolin 2): involved in, ISS; IBA
- CNMD (chondromodulin): involved in, IBA
- PTPRM (protein tyrosine phosphatase receptor type M): involved in, ISS; IEA
- THBS1 (thrombospondin 1): involved in, IBA; IEA

Genes annotated directly: involved in, IEA (7):
APOE, ATP5F1A, ALOX5, GDF2, ACVRL1, APOH, VASH1

Genes annotated directly: involved in, ISS (5):
- KRIT1 (KRIT1 ankyrin repeat containing)
- GHRL (ghrelin and obestatin prepropeptide)
- SYNJ2BP (synaptojanin 2 binding protein)
- ATP5IF1 (ATP synthase inhibitory factor subunit 1)
- SULF1 (sulfatase 1)

Further genes annotated to more specific terms (4):
CCL2, FLT1, MMRN2, NGFR

Identifier: GO:0001937
Synonyms: down regulation of endothelial cell proliferation; down-regulation of endothelial cell proliferation; downregulation of endothelial cell proliferation
Parent terms: is a regulation of endothelial cell proliferation; is a negative regulation of epithelial cell proliferation
Regulates: negatively regulates endothelial cell proliferation
Child terms with annotated genes: negative regulation of blood vessel endothelial cell proliferation involved in sprouting angiogenesis (3); negative regulation of vascular endothelial cell proliferation (2)
